# TG(16:1(9Z)/20:2n6/18:3(6Z,9Z,12Z))

Organism: Homo sapiens
Source: Harmonizome dataset HMDB Metabolites of Enzymes
Set type: metabolite
Association: protein-metabolite associations by manual literature curation
Measurement: association by literature curation

Genes (34):
APOA1 APOA4 APOA5 APOB APOC3 APOE CD36 CEL CES1 CETP CPT1A CPT1B CPT2 DGAT1 DGAT2 LIPA LIPC LIPE LIPF LIPG LPL MGLL MOGAT1 MOGAT2 MOGAT3
MTTP P4HB PLB1 PNLIP PNLIPRP1 PNLIPRP2 PNPLA3 PNPLA4 SLC27A1

Link: http://www.hmdb.ca/metabolites/HMDB48795
